Gene set: Cisapride
Species: Homo sapiens
Database: Harmonizome dataset HMDB Metabolites of Enzymes
Description: The amide resulting from formal condensation of 4-amino-5-chloro-2-methoxybenzoic acid with cis-1-[3-(4-fluorophenoxy)propyl]-3-methoxypiperidin-4-amine. It has been used (as its monohydrate or as its tartrate) for the treatment of gastro-oesophageal reflux disease and for non-ulcer dyspepsia, but its propensity to cause cardiac arrhythmias resulted in its complete withdrawal from many countries, including the U.K., and restrictions on its use elsewhere. (Chemical Entities of Biological Interest Ontology, CHEBI_3720)
Link: http://www.hmdb.ca/metabolites/HMDB14742
Set type: metabolite
Association: protein-metabolite associations by manual literature curation
Measurement: association by literature curation

Genes (14):
CYP3A4, CYP2C8, HTR3A, CYP2D6, CYP3A5, CYP2C19, HTR2A, CYP1A2, CYP2C9, HTR4, CYP3A7, CYP2B6, CYP2A6, KCNH2
